# absent pancreatic beta cells

Organism: Mus musculus
Source: Mouse Genome Informatics, Mammalian Phenotype annotations of single-gene genotypes

absence of the cells of the pancreas that secrete insulin

Genes whose perturbation gives this phenotype (8):
- Onecut1 (one cut domain, family member 1): Onecut1<tm1Flem>/Onecut1<tm1Flem> PMID:17400205
- Glis3 (GLIS family zinc finger 3): Glis3<tm1.2Chan>/Glis3<tm1.2Chan> PMID:21786021
- Nkx2-2 (NK2 homeobox 2): Nkx2-2<tm1Jlr>/Nkx2-2<tm1Jlr> PMID:9584121
- Neurog3 (neurogenin 3): Neurog3<tm1Fgu>/Neurog3<tm1Fgu> PMID:10677506
- Eif2ak3 (eukaryotic translation initiation factor 2 alpha kinase 3): Eif2ak3<tm1Drc>/Eif2ak3<tm1Drc> PMID:11997520
- Ins2 (insulin II): Ins2<tm1Delt>/Ins2<+> PMID:15587270
- Pax4 (paired box 4): Pax4<tm1(cre/ERT2)Sosa>/Pax4<tm1(cre/ERT2)Sosa> PMID:18058910; Pax4<tm1Pgr>/Pax4<tm1Pgr> PMID:18058910
- Pax6 (paired box 6): Pax6<Sey-Neu>/Pax6<Sey-Neu> PMID:9224716

Identifier: MP:0009174
Synonyms: absent insulin-secreting cells; absent pancreatic B cells
Parent terms: is a decreased pancreatic beta cell number
